Organism: Homo sapiens
Source: Gene2Phenotype (EMBL-EBI) (part 4 of 12)

Genes, continued:
- EDEM3: EDEM3-related congenital disorder of glycosylation (strong, biallelic autosomal, loss of function) PMID:34143952
- EDN1: EDN1-related auriculocondylar syndrome (strong, biallelic autosomal, undetermined) PMID:24268655; EDN1-related question mark ears, isolated (strong, monoallelic autosomal, loss of function) PMID:24268655
- EDNRA: EDNRA-related mandibulofacial dysostosis with alopecia (definitive, monoallelic autosomal, gain of function) PMID:25772936
- EDNRB: EDNRB-related Waardenburg syndrome with Hirschsprung (definitive, biallelic autosomal, loss of function) PMID:11773966
- EED: EED-related Weaver-like overgrowth syndrome (strong, monoallelic autosomal, undetermined) PMID:25787343
- EEF1A2: EEF1A2-related infantile epileptic encephalopathy (strong, monoallelic autosomal, gain of function) PMID:23647072
- EEF1B2: EEF1B2-related intellectual developmental disorder (limited, biallelic autosomal, loss of function) PMID:21937992
- EEF2: EEF2-related developmental disorder (limited, monoallelic autosomal, loss of function) PMID:33057194
- EFEMP2: EFEMP2-related cutis laxa (definitive, biallelic autosomal, loss of function) PMID:16685658
- EFL1: EFL1-related Shwachman-Diamond syndrome (strong, biallelic autosomal, loss of function) PMID:28331068
- EFNB1: EFNB1-related craniofrontonasal syndrome (definitive, monoallelic X heterozygous, loss of function) PMID:15124102
- EFTUD2: EFTUD2-related mandibulofacial dysostosis with microcephaly (definitive, monoallelic autosomal, loss of function) PMID:22305528
- EGR2 (early growth response 2): EGR2-related neuropathy, congenital hypomyelinating (definitive, biallelic autosomal, loss of function) PMID:9537424
- EHMT1 (euchromatic histone lysine methyltransferase 1): EHMT1-related Kleefstra syndrome (definitive, monoallelic autosomal, loss of function) PMID:16826528
- EHMT2: EHMT2-related Kleefstra syndrome (moderate, monoallelic autosomal, dominant negative) PMID:42386776
- EIF2AK1: EIF2AK1-related neurodevelopmental syndrome (limited, monoallelic autosomal, undetermined) PMID:32197074
- EIF2AK2 (eukaryotic translation initiation factor 2 alpha kinase 2): EIF2AK2-related developmental delay, leukoencephalopathy, and neurologic decompensation (strong, monoallelic autosomal, undetermined) PMID:32197074
- EIF2AK3: EIF2AK3-related Wolcott-Rallison syndrome (definitive, biallelic autosomal, loss of function) PMID:10932183
- EIF2B4: EIF2B4-related leukoencephalopathy with vanishing white matter (definitive, biallelic autosomal, loss of function) PMID:14572143
- EIF2B5: EIF2B5-related leukoencephalopathy with vanishing white matter (definitive, biallelic autosomal, loss of function) PMID:14572143
- EIF2S3: EIF2S3-related syndromic intellectual disability with severe microcephaly (strong, monoallelic X hemizygous, loss of function) PMID:23063529
- EIF3A: EIF3A-related neurodevelopmental disorder with cardiac anomalies and craniofacial dysmorphism (moderate, monoallelic autosomal, loss of function) PMID:41033306
- EIF3B: EIF3B-related neurodevelopmental disorder with cardiac anomalies and craniofacial dysmorphism (moderate, monoallelic autosomal, loss of function) PMID:41033306
- EIF3F (eukaryotic translation initiation factor 3 subunit F): EIF3F-related developmental disorder (strong, biallelic autosomal, loss of function) PMID:30409806
- EIF3K: EIF3K-related syndromic developmental disorder with microcephaly, ear and digital anomalies (moderate, biallelic autosomal, loss of function) PMID:40219605
- EIF4A2: EIF4A2-related neurodevelopmental disorder with hypotonia and epilepsy (moderate, monoallelic autosomal, undetermined) PMID:36528028; EIF4A2-related neurodevelopmental disorder (limited, biallelic autosomal, undetermined) PMID:36528028
- EIF4A3: EIF4A3-related Richieri-Costa-Pereira syndrome (definitive, biallelic autosomal, undetermined) PMID:24360810
- EIF5A: EIF5A-related craniofacial-neurodevelopmental disorder (strong, monoallelic autosomal, loss of function) PMID:33547280
- ELAC2 (elaC ribonuclease Z 2): ELAC2-related infantile hypertrophic cardiomyopathy, lactic acidosis, and isolated complex I deficiency (definitive, biallelic autosomal, loss of function) PMID:23849775
- ELFN1: ELFN1-related intellectual disability and epilepsy (moderate, biallelic autosomal, loss of function) PMID:34509675
- ELMO2: ELMO2-related intraosseous vascular malformation (strong, biallelic autosomal, loss of function) PMID:27476657
- ELN: ELN-related cutis laxa (definitive, monoallelic autosomal, loss of function) PMID:10190324
- ELOVL4: ELOVL4-related ichthyosis, spastic quadriplegia, and intellectual developmental disorder (definitive, biallelic autosomal, loss of function) PMID:22100072
- ELP2: ELP2-related neurodevelopmental disorder with spastic paraplegia and brain abnormalities (strong, biallelic autosomal, loss of function) PMID:21937992
- EMC1: EMC1-related global developmental delay, hypotonia, scoliosis, and cerebellar atrophy (strong, biallelic autosomal, loss of function) PMID:23105016; EMC1-related global developmental delay, hypotonia, scoliosis, and cerebellar atrophy (limited, monoallelic autosomal, dominant negative) PMID:26942288
- EMC10: EMC10-related neurodevelopmental disorder (strong, biallelic autosomal, loss of function) PMID:32869858
- EMG1: EMG1-related Bowen-Conradi syndrome (strong, biallelic autosomal, undetermined) PMID:19463982
- EMX2: EMX2-related familial schizencephaly (disputed, monoallelic autosomal, undetermined) PMID:15921232
- ENPP1: ENPP1-related generalised arterial calcification of infancy and hypophosphataemic rickets (definitive, biallelic autosomal, loss of function) PMID:11159191
- ENTPD1: ENTPD1-related neurodevelopmental disorder with intellectual disability, hypomyelination, and spastic paraplegia (strong, biallelic autosomal, loss of function) PMID:21937992
- EOGT: EOGT-related Adams-Oliver syndrome (definitive, biallelic autosomal, loss of function) PMID:23522784
- EOMES (eomesodermin): EOMES-related polymicrogyria and corpus callosum agenesis (limited, biallelic autosomal, loss of function) PMID:17353897
- EP300: EP300-related Rubinstein-Taybi syndrome (definitive, monoallelic autosomal, loss of function) PMID:15706485
- EPB41L1: EPB41L1-related intellectual disability (limited, monoallelic autosomal, undetermined) PMID:21376300
- EPB41L3: EPB41L3-related developmental disorder with delayed myelination and seizures (moderate, biallelic autosomal, loss of function) PMID:39292993
- EPCAM: EPCAM-related diarrhea with tufting enteropathy, congenital (definitive, biallelic autosomal, loss of function) PMID:18572020
- EPG5: EPG5-related immunodeficiency, cardiomyopathy, cataract, hypopigmentation, and absent corpus callosum (definitive, biallelic autosomal, loss of function) PMID:23222957
- EPHB4 (EPH receptor B4): EPHB4-related capillary malformation-arteriovenous malformation (strong, monoallelic autosomal, loss of function) PMID:28687708
- EPRS1: EPRS1-related hypomyelinating leukodystrophy (strong, biallelic autosomal, loss of function) PMID:29576217
- ERBB3: ERBB3-related lethal congenital contracture syndrome (strong, biallelic autosomal, undetermined) PMID:17701904; ERBB3-related Hirschprung disease with intestinal pseudo-obstruction (strong, biallelic autosomal, undetermined) PMID:33497358
- ERCC1: ERCC1-related cerebrooculofacioskeletal syndrome (definitive, biallelic autosomal, loss of function) PMID:17273966
- ERCC2: ERCC2-related cerebrooculofacioskeletal syndrome (definitive, biallelic autosomal, loss of function) PMID:11443545
- ERCC3: ERCC3-related xeroderma pigmentosum, group B (definitive, biallelic autosomal, loss of function) PMID:16947863
- ERCC4: ERCC4-related Fanconi anemia (strong, biallelic autosomal, loss of function) PMID:17183314
- ERCC5: ERCC5-related xeroderma pigmentosum, group G (definitive, biallelic autosomal, loss of function) PMID:11219864
- ERCC6: ERCC6-related Cockayne syndrome (definitive, biallelic autosomal, loss of function) PMID:10196384
- ERCC6L2: ERCC6L2-related bone marrow failure syndrome (definitive, biallelic autosomal, loss of function) PMID:24507776
- ERCC8: ERCC8-related Cockayne syndrome (definitive, biallelic autosomal, loss of function) PMID:14661080
- ERF: ERF-related complex craniosynostosis (definitive, monoallelic autosomal, loss of function) PMID:23354439; ERF-related Chitayat syndrome: hyperphalangism, characteristic facies, hallux valgus and bronchomalacia (definitive, monoallelic autosomal, gain of function) PMID:27738187
- ERI1 (exoribonuclease 1): ERI1-related severe growth restriction and skeletal dysplasia (moderate, biallelic autosomal, loss of function) PMID:37352860; ERI1-related brachydactyly and mild neurodevelopmental delay (moderate, biallelic autosomal, loss of function) PMID:28488351
- ERLIN2: ERLIN2-related complex hereditary spastic paraplegia (HSP) (strong, biallelic autosomal, loss of function) PMID:21330303
- ERMARD: ERMARD-related periventricular heterotopia (limited, monoallelic autosomal, loss of function) PMID:24056535
- ESAM: ESAM-related neurodevelopmental disorder with intracranial hemorrhage, seizures, and spasticity (moderate, biallelic autosomal, loss of function) PMID:36996813
- ESCO2: ESCO2-related Roberts syndrome (definitive, biallelic autosomal, loss of function) PMID:15821733
- ETFA: ETFA-related glutaric aciduria (definitive, biallelic autosomal, loss of function) PMID:12815589
- ETFB: ETFB-related glutaric aciduria (definitive, biallelic autosomal, loss of function) PMID:27081516
- ETFDH: ETFDH-related glutaric aciduria (definitive, biallelic autosomal, loss of function) PMID:17412732
- ETHE1: ETHE1-related ethylmalonic encephalopathy (definitive, biallelic autosomal, loss of function) PMID:14732903
- EVC: EVC-related acrofacial dysostosis, Weyers type (definitive, biallelic autosomal, loss of function) PMID:10700184
- EVC2: EVC2-related acrofacial dysostosis, Weyers type (definitive, biallelic autosomal, loss of function) PMID:16404586
- EXOSC2: EXOSC2-related short stature, hearing loss, retinitis pigmentosa, and distinctive facies syndrome (limited, biallelic autosomal, undetermined) PMID:26843489
- EXOSC3: EXOSC3-related pontocerebellar hypoplasia (definitive, biallelic autosomal, undetermined) PMID:34085948
- EXOSC8: EXOSC8-related pontocerebellar hypoplasia (moderate, biallelic autosomal, loss of function) PMID:24989451
- EXOSC9: EXOSC9-related cerebellar atrophy with spinal motor neuronopathy (strong, biallelic autosomal, loss of function) PMID:29727687
- EXPH5: EXPH5-related inherited skin fragility (strong, biallelic autosomal, loss of function) PMID:23176819
- EXT1: EXT1-related multiple exostoses (definitive, monoallelic autosomal, loss of function) PMID:15253765
- EXT2: EXT2-related multiple exostoses (definitive, monoallelic autosomal, loss of function) PMID:9326317
- EXTL3: EXTL3-related neuro immuno skeletal dysplasia syndrome (strong, biallelic autosomal, undetermined) PMID:28132690
- EYA1: EYA1-related branchiootorenal syndrome (definitive, monoallelic autosomal, loss of function) PMID:10655545
- EZH1: EZH1-related neurodevelopmental disorder (moderate, monoallelic autosomal, gain of function) PMID:37433783; EZH1-related neurodevelopmental disorder (moderate, biallelic autosomal, loss of function) PMID:37433783
- EZH2: EZH2-related Weaver syndrome (definitive, monoallelic autosomal, undetermined) PMID:24214728
- FAH: FAH-related tyrosinemia (definitive, biallelic autosomal, loss of function) PMID:11196105
- FAM111A: FAM111A-related Kenny-Caffey syndrome (definitive, monoallelic autosomal, gain of function) PMID:23684011
- FAM149B1: FAM149B1-related ciliopathy-related syndromic intellectual disability (strong, biallelic autosomal, loss of function) PMID:30905400
- FAM161A: FAM161A-related retinitis pigmentosa (definitive, biallelic autosomal, loss of function) PMID:10507729
- FAM177A1: FAM177A1-related neurodevelopmental disorder with macrocephaly (moderate, biallelic autosomal, loss of function) PMID:25558065
- FAM20A: FAM20A-related amelogenesis imperfecta and gingival fibromatosis syndrome (definitive, biallelic autosomal, loss of function) PMID:21549343
- FAM20C: FAM20C-related Raine syndrome (definitive, biallelic autosomal, loss of function) PMID:17924334
- FANCA: FANCA-related Fanconi anemia (definitive, biallelic autosomal, loss of function) PMID:10090479
- FANCB: FANCB-related Fanconi anemia (definitive, monoallelic X hemizygous, loss of function) PMID:15502827
- FANCC (FA complementation group C): FANCC-related Fanconi anemia (definitive, biallelic autosomal, loss of function) PMID:10431244
- FANCD2 (FA complementation group D2): FANCD2-related Fanconi anemia (definitive, biallelic autosomal, loss of function) PMID:11239453
- FANCE: FANCE-related Fanconi anemia (definitive, biallelic autosomal, loss of function) PMID:10205272
- FANCF (FA complementation group F): FANCF-related Fanconi anemia (definitive, biallelic autosomal, loss of function) PMID:10615118
- FANCG: FANCG-related Fanconi anemia (definitive, biallelic autosomal, loss of function) PMID:10807541
- FANCI: FANCI-related Fanconi anemia (definitive, biallelic autosomal, loss of function) PMID:17452773
- FANCL: FANCL-related Fanconi anemia (definitive, biallelic autosomal, loss of function) PMID:12973351
- FANCM (FA complementation group M): FANCM-related Fanconi anemia (strong, biallelic autosomal, loss of function)
- FAR1: FAR1-related severe intellectual disability, epilepsy, and cataracts (definitive, biallelic autosomal, loss of function) PMID:25439727
- FARS2: FARS2-related neurometabolic disorder (definitive, biallelic autosomal, loss of function) PMID:27095821
- FASN: FASN-related intellectual developmental disorder (limited, biallelic autosomal, undetermined) PMID:21937992
- FASTKD5: FASTKD5-related Leigh syndrome (moderate, biallelic autosomal, loss of function) PMID:40499538
- FAT4: FAT4-related Hennekam lymphangiectasia-lymphedema syndrome (definitive, biallelic autosomal, undetermined) PMID:24913602; FAT4-related Van Maldergem syndrome (definitive, biallelic autosomal, loss of function) PMID:24056717
- FBLN1: FBLN1-related synpolydactyly, 3/3-prime/4, associated with metacarpal and metatarsal synostoses (limited, biallelic autosomal, undetermined) PMID:11836357
- FBN1: FBN1-related Marfan syndrome (monoallelic) (definitive, monoallelic autosomal, loss of function) PMID:10090884; FBN1-related Weill-Marchesani syndrome (strong, monoallelic autosomal, undetermined) PMID:12525539; FBN1-related Marfan syndrome (biallelic) (definitive, biallelic autosomal, loss of function) PMID:10441597
- FBN2: FBN2-related congenital contractural arachnodactyly (definitive, monoallelic autosomal, dominant negative) PMID:10797416
- FBP1: FBP1-related fructose-1,6-bisphosphatase deficiency (definitive, biallelic autosomal, loss of function) PMID:12126934
- FBXL4: FBXL4-related fatal encephalopathy, lactic acidosis, and severe mitochondrial DNA depletion in muscle (definitive, biallelic autosomal, loss of function) PMID:23993194
- FBXO11: FBXO11-related variable neurodevelopmental disorder (definitive, monoallelic autosomal, loss of function) PMID:27620904
- FBXO28: FBXO28-related developmental and epileptic encephalopathy with profound intellectual disability (definitive, monoallelic autosomal, undetermined) PMID:30160831
- FBXW11: FBXW11-related syndromic intellectual disability (strong, monoallelic autosomal, undetermined) PMID:31402090
- FBXW4: FBXW4-related split-hand and foot malformation (limited, monoallelic autosomal, undetermined) PMID:12913067
- FBXW7: FBXW7-related developmental disorder (moderate, monoallelic autosomal, undetermined) PMID:33057194
- FCSK: FCSK-related congenital disorder of glycosylation (strong, biallelic autosomal, undetermined) PMID:30503518
- FDFT1: FDFT1-related defect in cholesterol biosynthesis (limited, biallelic autosomal, loss of function) PMID:29909962
- FDXR: FDXR-related optic atrophy-ataxia-peripheral neuropathy-global developmental delay syndrome (strong, biallelic autosomal, loss of function) PMID:28965846
- FEM1B: FEM1B-related neurodevelopmental disorder with or without brain abnormalities (moderate, monoallelic autosomal, gain of function) PMID:31036916
- FEM1C: FEM1C-related developmental disorder (limited, monoallelic autosomal, dominant negative) PMID:36336956
- FEZF1: FEZF1-related hypogonadotropic hypogonadism with or without anosmia (strong, biallelic autosomal, loss of function) PMID:25192046
- FEZF2: FEZF2-related neurodevelopmental disorder (moderate, monoallelic autosomal, loss of function) PMID:38425142
- FGD1: FGD1-related Aarskog-Scott syndrome (definitive, monoallelic X hemizygous, loss of function) PMID:10930571
- FGF10: FGF10-related lacrimo-auriculo-dento-digital syndrome (LADD) (definitive, monoallelic autosomal, loss of function) PMID:16501574
- FGF12: FGF12-related epileptic encephalopathy (definitive, monoallelic autosomal, gain of function) PMID:27164707
- FGF13: FGF13-related neurodevelopmental disorder (strong, monoallelic X hemizygous, gain of function) PMID:27073347; FGF13-related neurodevelopmental disorder (limited, monoallelic X heterozygous, gain of function) PMID:33245860
- FGF14: FGF14-related episodic ataxia (definitive, monoallelic autosomal, loss of function) PMID:21600715
- FGF3: FGF3-related deafness with labyrinthine aplasia, microtia and microdontia (definitive, biallelic autosomal, loss of function) PMID:17236138
- FGF9: FGF9-related multiple synostoses syndrome (strong, monoallelic autosomal, loss of function) PMID:19589401
- FGFR1 (fibroblast growth factor receptor 1): FGFR1-related osteoglophonic dysplasia (definitive, monoallelic autosomal, gain of function) PMID:15625620; FGFR1-related Pfeiffer syndrome (definitive, monoallelic autosomal, gain of function) PMID:10394936; FGFR1-related hypogonadotropic hypogonadism with or without anosmia (definitive, monoallelic autosomal, loss of function) PMID:10690855; FGFR1-related encephalocraniocutaneous lipomatosis (definitive, monoallelic autosomal, gain of function) PMID:26942290; 1 more
- FGFR2: FGFR2-related Crouzon syndrome (definitive, monoallelic autosomal, gain of function) PMID:10574673; FGFR2-related Apert Syndrome (definitive, monoallelic autosomal, gain of function) PMID:7668257; FGFR2-related lacrimo-auriculo-dento-digital syndrome (LADD) (definitive, monoallelic autosomal, gain of function) PMID:16501574; FGFR2-related Jackson-Weiss syndrome (definitive, monoallelic autosomal, gain of function) PMID:7874170; 3 more
- FGFR3: FGFR3-related lacrimo-auriculo-dento-digital syndrome (LADD) (definitive, monoallelic autosomal, undetermined) PMID:16501574; FGFR3-related Muenke syndrome (definitive, monoallelic autosomal, gain of function) PMID:10914960; FGFR3-related Crouzon syndrome with acanthosis nigricans (definitive, monoallelic autosomal, gain of function) PMID:11426459; FGFR3-related achondroplasia (definitive, monoallelic autosomal, gain of function) PMID:10611230; 4 more
- FH: FH-related fumarase deficiency (definitive, biallelic autosomal, loss of function) PMID:22069215
- FHL1: FHL1-related Emery-Dreifuss muscular dystrophy (definitive, monoallelic X hemizygous, loss of function) PMID:18179888
- FIBP: FIBP-related overgrowth syndrome with developmental delay (Thauvin-Robinet-Faivre syndrome) (moderate, biallelic autosomal, loss of function) PMID:26660953
- FICD: FICD-related infancy-onset diabetes and neurodevelopmental disorder (limited, biallelic autosomal, loss of function) PMID:36704923
- FIG4: FIG4-related cleidocranial dysplasia with micrognathia, absent thumbs, and distal aphalangia (Yunis-Varon syndrome) (strong, biallelic autosomal, loss of function) PMID:17572665
- FILIP1: FILIP1-related arthrogryposis multiplex congenita with microcephaly (moderate, biallelic autosomal, loss of function) PMID:36943452
- FKBP10: FKBP10-related Bruck syndrome (definitive, biallelic autosomal, undetermined) PMID:20362275
- FKBP14 (FKBP prolyl isomerase 14): FKBP14-related Ehlers-Danlos syndrome with progressive kyphoscoliosis, myopathy, and hearing loss (definitive, biallelic autosomal, loss of function) PMID:22265013
- FKRP: FKRP-related congenital alpha-dystroglycanopathy with brain and eye anomalies (definitive, biallelic autosomal, loss of function) PMID:11053680
- FKTN (fukutin): FKTN-related muscular dystrophy-dystroglycanopathy limb-girdle (definitive, biallelic autosomal, loss of function) PMID:10545611
- FLAD1: FLAD1-related riboflavin-responsive and non-responsive multiple acyl-CoA dehydrogenase and combined respiratory-chain deficiency (definitive, biallelic autosomal, loss of function) PMID:27259049
- FLG: FLG-related ichthyosis vulgaris (limited, biallelic autosomal, loss of function) PMID:16444271
- FLNA: FLNA-related epileptic encephalopathy (definitive, monoallelic X heterozygous, undetermined) PMID:23934111; FLNA-related terminal osseous dysplasia (definitive, monoallelic X hemizygous, loss of function) PMID:10982965; FLNA-related Melnick-Needles syndrome (definitive, monoallelic X heterozygous, undetermined) PMID:12612583; FLNA-related congenital idiopathic intestinal pseudoobstruction (definitive, monoallelic X hemizygous, undetermined) PMID:18854860; 3 more
- FLNB: FLNB-related spondylocarpotarsal synostosis syndrome (definitive, biallelic autosomal, loss of function) PMID:14991055; FLNB-related Larsen syndrome (definitive, monoallelic autosomal, undetermined) PMID:14991055; FLNB-related atelosteogenesis, type 3 (definitive, monoallelic autosomal, gain of function) PMID:14991055; FLNB-related atelosteogenesis, type 1 (definitive, monoallelic autosomal, gain of function) PMID:14991055
- FLT4: FLT4-related Milroy disease (definitive, monoallelic autosomal, undetermined) PMID:10835628; FLT4-related congenital heart disease (strong, monoallelic autosomal, loss of function) PMID:33067626
- FLVCR1: FLVCR1-related ataxia, posterior column, with retinitis pigmentosa (definitive, biallelic autosomal, loss of function) PMID:21070897
- FLVCR2: FLVCR2-related proliferative vasculopathy and hydraencephaly-hydrocephaly syndrome (definitive, biallelic autosomal, loss of function) PMID:19635601
- FMN2: FMN2-related nonsyndromic intellectual disability (strong, biallelic autosomal, loss of function) PMID:25480035
- FMR1: FMR1-related fragile X tremor/ataxia syndrome (definitive, monoallelic X hemizygous, gain of function) PMID:11445641; FMR1-related fragile X syndrome (definitive, monoallelic X hemizygous, loss of function) PMID:11078566; FMR1-related premature ovarian failure syndrome (definitive, monoallelic X heterozygous, undetermined) PMID:10528856
- FN1 (fibronectin 1): FN1-related spondylometaphyseal dysplasia with corner fractures (strong, monoallelic autosomal, undetermined) PMID:29100092
- FOLR1: FOLR1-related neurodegeneration due to cerebral folate transport deficiency (definitive, biallelic autosomal, loss of function) PMID:19732866
- FOSL2: FOSL2-related neurodevelopmental disorder with scalp and enamel defects (moderate, monoallelic autosomal, undetermined) PMID:36197437
- FOXC1: FOXC1-related Axenfeld-Rieger syndrome (definitive, monoallelic autosomal, loss of function) PMID:10713890
- FOXC2: FOXC2-related lymphedema-distichiasis syndrome (definitive, monoallelic autosomal, loss of function) PMID:10417285
- FOXE1: FOXE1-related Bamforth-Lazarus syndrome (definitive, biallelic autosomal, loss of function) PMID:12165566
- FOXE3: FOXE3-related congenital primary aphakia (definitive, biallelic autosomal, loss of function) PMID:11159941; FOXE3-related anterior segment mesenchymal dysgenesis (definitive, monoallelic autosomal, loss of function) PMID:11159941
- FOXF1: FOXF1-related alveolar capillary dysplasia with misalignment of pulmonary veins (definitive, monoallelic autosomal, loss of function) PMID:19500772
- FOXG1: FOXG1-related congenital variant of Rett syndrome (definitive, monoallelic autosomal, loss of function) PMID:18571142
- FOXI3: FOXI3-related microtia and craniofacial microsomia (limited, monoallelic autosomal, undetermined) PMID:36260083
- FOXJ1: FOXJ1-related motile ciliopathy with hydrocephalus and randomization of left/right body asymmetry (strong, monoallelic autosomal, loss of function) PMID:31630787
- FOXL2: FOXL2-related blepharophimosis, ptosis, and epicanthus inversus syndrome (definitive, monoallelic autosomal, loss of function) PMID:11175783
- FOXN1 (forkhead box N1): FOXN1-related alopecia and T-cell immunodeficiency (definitive, biallelic autosomal, loss of function) PMID:8911612
- FOXP1: FOXP1-related intellectual developmental disorder with language impairment and autistic features (definitive, monoallelic autosomal, loss of function) PMID:20950788
- FOXP2 (forkhead box P2): FOXP2-related speech-language disorder (strong, monoallelic autosomal, loss of function) PMID:15877281
- FOXP3 (forkhead box P3): FOXP3-related IPEX syndrome (definitive, monoallelic X hemizygous, loss of function) PMID:11120765
- FOXP4: FOXP4-related developmental disorder (moderate, monoallelic autosomal, undetermined) PMID:33110267
- FOXRED1: FOXRED1-related mitochondrial complex I deficiency (definitive, biallelic autosomal, loss of function) PMID:10080174
- FRA10AC1: FRA10AC1-related neurodevelopmental disorder (strong, biallelic autosomal, undetermined) PMID:34694367
- FRAS1: FRAS1-related Fraser syndrome (definitive, biallelic autosomal, loss of function) PMID:12766769
- FREM1: FREM1-related Manitoba oculotrichoanal syndrome (definitive, biallelic autosomal, loss of function) PMID:11332973
- FREM2: FREM2-related Fraser syndrome (definitive, biallelic autosomal, loss of function) PMID:15838507
- FRMD5: FRMD5-related developmental disorder (moderate, monoallelic autosomal, undetermined) PMID:36206744
- FRMD7: FRMD7-related nystagmus, congenital (definitive, monoallelic X hemizygous, loss of function) PMID:16240070
- FRMPD4: FRMPD4-related intellectual disability (strong, monoallelic X hemizygous, loss of function) PMID:25644381
- FRRS1L: FRRS1L-related epileptic encephalopathy with continuous spike-and-wave during sleep (strong, biallelic autosomal, loss of function) PMID:27236917
- FRY: FRY-related intellectual developmental disorder (limited, biallelic autosomal, loss of function) PMID:21937992
- FRYL: FRYL-related neurodevelopmental disorder with dysmorphic facial features, with or without congenital abnormalities (moderate, monoallelic autosomal, loss of function) PMID:38479391
- FSD1L: FSD1L-related neurodevelopmental disorder with hydrocephalus and corpus callosum anomalies (moderate, biallelic autosomal, loss of function) PMID:41720098
- FTCD: FTCD-related glutamate formiminotransferase deficiency (definitive, biallelic autosomal, loss of function) PMID:12815595
- FTL: FTL-related hereditary hyperferritinemia-cataract syndrome (definitive, monoallelic autosomal, loss of function) PMID:10759702
- FTO: FTO-related growth retardation, developmental delay, microcephaly, congenital heart disease, and coarse facies (moderate, biallelic autosomal, loss of function) PMID:19559399
- FTSJ1: FTSJ1-related intellectual developmental disorder (definitive, monoallelic X hemizygous, loss of function) PMID:10398246
- FUCA1: FUCA1-related fucosidosis (definitive, biallelic autosomal, loss of function) PMID:1281988
- FUT8: FUT8-related congenital disorder of glycosylation with defective fucosylation (strong, biallelic autosomal, loss of function) PMID:29304374
- FUZ: FUZ-related orofaciodigital syndrome (limited, biallelic autosomal, loss of function) PMID:19767740
- FXN: FXN-related Friedreich ataxia (definitive, biallelic autosomal, loss of function) PMID:10633128
- FXR1: FXR1-related congenital myopathy (strong, biallelic autosomal, undetermined) PMID:30770808
- FYCO1: FYCO1-related congenital cataract (definitive, biallelic autosomal, loss of function) PMID:11519376
- FZD5: FZD5-related coloboma (strong, monoallelic autosomal, dominant negative) PMID:26908622
- FZD6: FZD6-related nail disorder non-syndromic congenital (definitive, biallelic autosomal, loss of function) PMID:21665003
- FZR1: FZR1-related intellectual disability and epilepsy (strong, monoallelic autosomal, undetermined) PMID:31318984
- GAA: GAA-related glycogen storage disease (definitive, biallelic autosomal, loss of function) PMID:15668445
- GABBR1: GABBR1-related neurodevelopmental disorder (moderate, monoallelic autosomal, undetermined) PMID:36103875
- GABBR2: GABBR2-related epileptic encephalopathy (strong, monoallelic autosomal, undetermined) PMID:25262651
- GABRA1: GABRA1-related juvenile myoclonic epilepsy (strong, monoallelic autosomal, loss of function) PMID:11992121; GABRA1-related epileptic encephalopathy (strong, monoallelic autosomal, undetermined) PMID:23934111
- GABRA2: GABRA2-related epileptic encephalopathy (strong, monoallelic autosomal, undetermined) PMID:29422393
- GABRA4: GABRA4-related neurodevelopmental disorder with seizures (moderate, monoallelic autosomal, undetermined non-loss-of-function) PMID:38565639
- GABRB2: GABRB2-related epilepsy and intellectual disability (strong, monoallelic autosomal, undetermined) PMID:29100083
- GABRB3: GABRB3-related childhood absence epilepsy (definitive, monoallelic autosomal, undetermined) PMID:18514161
- GABRD: GABRD-related neurodevelopmental disorder with epilepsy (moderate, monoallelic autosomal, gain of function) PMID:25156961
- GABRG1: GABRG1-related epileptic encephalopathy (limited, monoallelic autosomal, undetermined) PMID:36121006
- GABRG2 (gamma-aminobutyric acid type A receptor subunit gamma2): GABRG2-related epilepsy, generalized, with febrile seizures plus (strong, monoallelic autosomal, loss of function) PMID:11326274
- GAD1: GAD1-related cerebral palsy spastic quadriplegic (limited, biallelic autosomal, undetermined) PMID:15571623
- GALC (galactosylceramidase): GALC-related Krabbe disease (definitive, biallelic autosomal, loss of function) PMID:20886637
- GALE: GALE-related epimerase-deficiency galactosemia (definitive, biallelic autosomal, loss of function) PMID:9326324
- GALK1: GALK1-related galactokinase deficiency with cataracts (definitive, biallelic autosomal, loss of function) PMID:10521295
- GALNS: GALNS-related mucopolysaccharidosis (definitive, biallelic autosomal, loss of function) PMID:16287098
- GALT: GALT-related galactosemia (definitive, biallelic autosomal, loss of function) PMID:10439960
- GAMT: GAMT-related guanidinoacetate methyltransferase deficiency (definitive, biallelic autosomal, loss of function) PMID:15651030
- GAN: GAN-related giant axonal neuropathy (definitive, biallelic autosomal, loss of function) PMID:11062483

Panel: G2P DD panel
